maintenance of mitotic sister chromatid cohesion
Dictyostelium discoideum, Gene Ontology annotations

The process in which the association between sister chromatids of a replicated chromosome is maintained as chromosomes condense, attach to the spindle in a bipolar orientation, and congress to the metaphase plate during a mitotic cell cycle.

Identifier: GO:0034088
Parent terms: is a maintenance of sister chromatid cohesion; part of mitotic sister chromatid cohesion
Aspect: biological process
Evidence codes: IBA biological aspect of ancestor; ISS sequence or structural similarity

Genes annotated directly (3):
- DDB_G0271400 (hypothetical protein): involved in, ISS; IBA
- DDB_G0282689 (hypothetical protein): involved in, IBA
- DDB_G0283099 (HEAT repeat-containing protein): involved in, ISS
